# smoothened signaling pathway

Organism: Bos taurus
Source: Gene Ontology annotations
Aspect: biological process
Evidence codes: IBA biological aspect of ancestor; IEA electronic annotation; ISS sequence or structural similarity

The series of molecular signals generated as a consequence of activation of the transmembrane protein Smoothened.

Genes annotated directly (4):
- IFT27 (intraflagellar transport 27): involved in, ISS
- SEPTIN2 (septin 2): involved in, ISS
- TMEM17 (transmembrane protein 17): involved in, ISS; IEA
- TMEM231 (transmembrane protein 231): involved in, ISS; IEA

Genes annotated directly: involved in, IBA (5):
- DISP2 (dispatched RND transporter family member 2)
- GPC2 (glypican 2)
- HIPK1 (homeodomain interacting protein kinase 1)
- HIPK2 (homeodomain interacting protein kinase 2)
- STIL (STIL centriolar assembly protein)

Genes annotated directly: involved in, IEA (17):
- B9D1 (B9 domain containing 1)
- GLI1 (GLI family zinc finger 1)
- MAP3K10 (mitogen-activated protein kinase kinase kinase 10)
- EVC2 (EvC ciliary complex subunit 2)
- NOG (noggin)
- EVC (EvC ciliary complex subunit 1)
- TUBA1A (tubulin, alpha 1a)
- IFT172 (intraflagellar transport 172)
- ULK3 (unc-51 like kinase 3)
- TCTN3 (tectonic family member 3)
- IFT56 (intraflagellar transport 56)
- DYRK2 (dual specificity tyrosine phosphorylation regulated kinase 2)
- KIAA0586 (KIAA0586)
- CHRD (chordin)
- CC2D2A (coiled-coil and C2 domain containing 2A)
- CDON (cell adhesion associated, oncogene regulated)
- TTBK2 (tau tubulin kinase 2)

Genes annotated directly: involved in, IBA; IEA (7):
- IHH (Indian hedgehog signaling molecule)
- SMO (smoothened, frizzled class receptor)
- DHH (desert hedgehog signaling molecule)
- STK36 (serine/threonine kinase 36)
- SHH (sonic hedgehog signaling molecule)
- GLI3 (GLI family zinc finger 3)
- GLI2 (GLI family zinc finger 2)

Identifier: GO:0007224
Synonyms: hedgehog signaling pathway; smoothened signalling pathway
Parent terms: is a cell surface receptor signaling pathway
